Parkinson's Disease 26
Homo sapiens, Rat Genome Database disease ontology annotations

Identifier: DOID:9007415
Synonyms: PARK26; Parkinson disease 26, autosomal dominant, susceptibility to
Parent terms: is a Parkinson's disease
Evidence codes: IAGP association of genotype and phenotype

Genes annotated directly (1):
- RAB32 (RAB32, member RAS oncogene family): IAGP from ClinVar | susceptibility, IAGP from OMIM
